silver ion transport
Escherichia coli K-12, Gene Ontology annotations

The directed movement of silver (Ag+) ions into, out of or within a cell, or between cells, by means of some agent such as a transporter or pore.

Identifier: GO:0015673
Synonyms: silver transport
Parent terms: is a transition metal ion transport
Child terms with annotated genes: silver ion transmembrane transport (5)
Aspect: biological process
Evidence codes: IMP mutant phenotype

Genes annotated directly (1):
- cusA (copper/silver export system RND permease): acts upstream of or within, IMP PMID:11739772

Further genes annotated to more specific terms (4):
- cusB (copper/silver export system membrane fusion protein)
- copA (Cu(+) exporting P-type ATPase;soluble Cu(+) chaperone)
- cusC (copper/silver export system outer membrane channel)
- cusF (copper/silver export system periplasmic binding protein)
